Organism: Caenorhabditis elegans
Source: WormEnrichr library GO Biological Process GeneRIF
Set type: genes linked to the term through PubMed papers that mention both

Genes (13):
ced-7, cep-1, daf-16, dlk-1, dpy-26, dpy-27, dpy-28, eff-1, haf-4, let-7, mei-1, pgp-12, smcl-1

Set: ATP metabolic process (GO:0046034)
